Organism: Homo sapiens
Source: Enrichr library lncHUB lncRNA Co-Expression
Set type: genes whose expression correlates most with the named gene across public RNA-seq samples
Resource: https://amp.pharm.mssm.edu/lnchub/

Genes (100):
A2ML1, ACER1, ALOX12, ANKRD31, ANXA1, C15orf62, C6orf132, CAPN14, CERS3, CIMAP2, CLCA4, CNFN, CRCT1, CRNN, CRYBG2, CSTA, CSTB, CXCR2, CYSRT1, DENND2C, DSC2, DYNAP, EMP1, ENDOU, EPGN,
EVPL, FAM25A, GBP6, GLTP, GRHL1, GRHL3, IL1RN, IL36A, IVL, KLK13, KRT13, KRT4, KRT78, LYPD3, MAB21L3, MAB21L4, MAL, MALL, MAP3K9, MPZL3, MUC21, MUC22, MXD1, NCCRP1, NIBAN2,
NLRX1, P2RY2, PGLYRP3, PITX1, PLEKHM1, PLEKHN1, PPL, PRSS27, RAET1E, RAET1L, RHCG, RNASE7, RNF222, RNF223, RNF225, S100A14, SCEL, SERPINB1, SERPINB10, SERPINB2, SLK, SLURP1, SPINK5, SPINK7, SPRR1A,
SPRR1B, SPRR2A, SPRR2B, SPRR2D, SPRR3, SULT2B1, TCP11L2, TGM1, TGM3, TGM5, TMEM154, TMEM40, TMOD3, TMPRSS11A, TMPRSS11B, TMPRSS11D, TMPRSS11E, TMPRSS11F, TTC22, TTC9, USH1G, VSIG10L, YOD1, ZNF185, ZNF750

Set: SCEL-AS1
